Organism: Saccharomyces cerevisiae
Source: YeastEnrichr library GO Molecular Function 2018
Set type: genes annotated to a Gene Ontology molecular function

Genes (9):
- TYW3 (tRNA methyltransferase TYW3)
- TRM12 (tRNA(Phe) (4-demethylwyosine(37)-C(7)) aminocarboxypropyltransferase)
- TRM10 (tRNA (guanine(9)-N(1))-methyltransferase)
- TRM3 (tRNA (guanosine(18)-2'-O)-methyltransferase)
- TRM44 (tRNA (uracil) methyltransferase)
- TRM7 (tRNA methyltransferase TRM7)
- TRM9 (tRNA (carboxymethyluridine(34)-5-O)-methyltransferase)
- PPM2 (tRNA methyltransferase PPM2)
- TRM5 (tRNA (guanine) methyltransferase)

Gene set: tRNA methyltransferase activity (GO:0008175)
